beta-1,3-galactosyl-O-glycosyl-glycoprotein beta-1,3-N-acetylglucosaminyltransferase activity
Bos taurus, Gene Ontology annotations

Catalysis of the reaction: beta-D-galactosyl-1,3-(N-acetyl-D-glucosaminyl-1,6)-N-acetyl-D-galactosaminyl-R + UDP-N-acetyl-D-glucosamine = N-acetyl-beta-D-glucosaminyl-1,3-beta-D-galactosyl-1,3-(N-acetyl-beta-D-glucosaminyl-1,6)-N-acetyl-D-galactosaminyl-R + UDP.

Identifier: GO:0047223
Parent terms: is a acetylglucosaminyltransferase activity; is a catalytic activity, acting on a glycoprotein
Aspect: molecular function
Evidence codes: IBA biological aspect of ancestor

Genes annotated directly (1):
- POMGNT1 (protein O-linked mannose N-acetylglucosaminyltransferase 1 (beta 1,2-)): enables, IBA
